Transcription factor: REPIN1 (replication initiator 1)
Species: Homo sapiens
Database: ChEA3 tissue library, lung
Content: genes co-expressed with the factor in samples of this tissue

Co-expressed genes (300):
SOX12, FBXL19, ZNF768, NELFB, SCRIB, SCAF1, RABL6, ZNF865, MAZ, TRAF7, BCL9L, PCNX3, NR2F6, RAI1, AGRN, ESRRA, ZBTB12, ZNF598, MGAT4B, UBQLN4, SPINDOC, ATXN2L, GIT1, CHPF, GANAB,
C8orf82, BAG6, HNRNPUL2-BSCL2, CTXN1, PTPA, CENPB, RNF224, TMEM250, MEN1, PPP1R26, ANKS6, RNF40, CNOT3, DYNC2I2, WNT7B, DAGLA, SLC25A10, SLC4A2, U2AF2, NHSL3, TLE1, MAGEA3, PANX2, ANAPC2, FOXK2,
PYCR1, SH3GLB2, INTS1, MAGEA6, ZNF512B, CIZ1, ZNF777, FBRSL1, ARHGAP39, RPUSD1, ZNF787, PRR12, MEX3D, LTBP3, TMEM184B, AGAP1, NACC1, DAG1, PPP1R16A, PKN1, BCAN, TMEM129, CCAR2, TSSK5P, YWHAG,
HDGF, HNRNPL, IRAK1, GIPC1, SACK1H, FGFRL1, CAPN15, OBSL1, POLRMT, FBRS, CPSF1, SBF1, BTBD2, MAST2, MTA1, GNB2, EEF1G, RCC2, PPP1R14B, SLC34A3, INHBB, DVL1, NAT14, CTBP1, LARP1,
FAM234A, SSRP1, PRPF19, STRN4, MEGF8, AXIN1, RNF44, LAMA5, SLC2A4RG, TTLL12, EXOC3, SREBF2, PLCB3, UBALD1, MAGEF1, TNFRSF21, TRIM28, LASP1, PPP6R1, DBNDD1, TKT, ATXN7L3, SLC33A2, PIK3R2, RAC3,
LRP5, HSF1, BOP1, ACTN4, ASPNAT, EIF4H, RCC1L, FAAP100, ENTR1, SAPCD2, DDX54, COASY, ECI1, LSM14B, FMC1-LUC7L2, ZMYND19, ZNF488, PRRC2B, CAPN1, KRT7, SLC25A22, MAGEA2B, TPRN, RBBP8NL, KEAP1,
SETD1A, RBM10, ISOC2, ATAD3A, KDM5C, HCFC1, SNRNP200, SENP3, WIZ, SEC16A, TAF6L, CHERP, FBXO41, TBC1D10B, RNF26, CBX2, MISP, YTHDF1, AKT1S1, GJD3, RBM15B, RECQL4, ZNF358, HIRA, MAFG,
TCF3, PPP2R1A, VAV2, SCYL1, TBC1D16, FSCN2, CDC42BPB, RAVER1, RAB15, PATZ1, SART1, GCN1, JUP, SPTBN2, P4HB, MED25, RP4-740C4.5, AHCY, DLST, MARK2, USP22, AP3D1, METTL13, ENTPD6, RP11-565P22.6,
EHMT2, ZNF205, RP5-878I13.2, MLST8, TRAF4, JPT2, CLUH, PELP1, KLF16, SREBF1, PABPC4, DPY19L2P5, TELO2, LRRC45, TMEM198, ZMYM3, ANKRD13B, PIEZO1, KRT80, EIF4G1, PRR22, ULK1, DUS1L, GOLM1, CARM1,
KIFC2, ADAM15, INPPL1, CHD4, ZFTRAF1, MAGEA2, ELFN2, CAMSAP3, NIPSNAP1, FOXO6, PTBP1, NSMF, INF2, SLC29A2, KLK5, HNRNPA0, LMTK3, ACTG1, UBFD1, TOR4A, ARHGAP35, TMEM94, CHMP1A, RUSF1, MTA2,
TRMT61A, NCOR2, QSOX2, WNT9A, SMARCD1, MACROD1, RHBDL1, GPR107, KHSRP, CSAG3, YBX1, CEP170B, CBX8, KLC2, MGAT5B, SEZ6L2, PRR15, NIBAN2, ZNF282, ZNF444, FOXRED2, PKP3, GLIS2, RHPN1, GPC1,
ATP6V1B1, ABTB2, THEM6, MOGS, DOCK3, BAHCC1, LLGL1, UPF1, PODXL2, IQSEC2, PEX5, PRRC2A, DNAAF5, RPL7A, INTS5, SLC52A2, CDK16, LRFN4, FASN, MEIS3P1, GPS1, SLC38A10, SLC6A9, ALDH1A3, ABCA2
